immunodeficiency 14
Homo sapiens, GenCC gene-disease validity submissions

Identifier: MONDO:0014222

Genes (1):
- PIK3CD (phosphatidylinositol-4,5-bisphosphate 3-kinase catalytic subunit delta): definitive (autosomal dominant, Ambry Genetics); definitive (autosomal dominant, ClinGen) PMID:9235916 PMID:16984281; strong (autosomal dominant, Labcorp Genetics (formerly Invitae)) PMID:12130661 PMID:24136356; strong (autosomal dominant, PanelApp Australia) PMID:16984281 PMID:24136356; 1 more
